# NONHSAG012954

Organism: Homo sapiens
Source: miEAA, NPInter precursor

microRNAs (2):
- hsa-mir-181c
- hsa-mir-181d
